Neostigmine methyl sulfate
Homo sapiens, DSigDB

Evidence: approved drug, PubChem bioassay activity

Targets (3):
- NFE2L2 (NFE2 like bZIP transcription factor 2): Potency 6.5131 uM
- BCHE (butyrylcholinesterase): IC50 0.06 uM
- ACHE (acetylcholinesterase (Yt blood group)): IC50 0.0188 uM; IC50 0.0421 uM
